# increased tumor necrosis factor (ligand) superfamily member 11 level

Organism: Mus musculus
Source: Mouse Genome Informatics, Mammalian Phenotype annotations of single-gene genotypes

increase in the amount of TNF superfamily member 11 protein

Genes whose perturbation gives this phenotype (2):
- Abcb4 (ATP-binding cassette, sub-family B member 4): Abcb4<tm1Bor>/Abcb4<tm1Bor> PMID:23545228
- Tnfaip3 (tumor necrosis factor, alpha-induced protein 3): Tnfaip3<m1Apb>/Tnfaip3<m1Apb> PMID:35464428

Identifier: MP:0021029
Synonyms: elevated RANKL level; increased OPGL level; increased osteoprotegerin ligand level; increased receptor activator of nuclear factor kappa B ligand level; increased Tnfsf11 level
Parent terms: is a increased protein level; is a abnormal tumor necrosis factor (ligand) superfamily member 11 level
